Organism: Homo sapiens
Source: Enrichr library Rare Diseases AutoRIF Gene Lists
Set type: genes associated with a disease
Resource: https://amp.pharm.mssm.edu/geneshot/

Genes (97):
- GAA (alpha glucosidase)
- SYK (spleen associated tyrosine kinase)
- ITCH (itchy E3 ubiquitin protein ligase)
- FURIN (furin, paired basic amino acid cleaving enzyme)
- VWF (von Willebrand factor)
- GPT (glutamic--pyruvic transaminase)
- PF4 (platelet factor 4)
- CA2 (carbonic anhydrase 2)
- FGB (fibrinogen beta chain)
- LAT (linker for activation of T cells)
- F2 (coagulation factor II, thrombin)
- APOE (apolipoprotein E)
- SERPINE2 (serpin family E member 2)
- CD19 (CD19 molecule)
- SRI (sorcin)
- F5 (coagulation factor V)
- REN (renin)
- POLE (DNA polymerase epsilon, catalytic subunit)
- ADRA2A (adrenoceptor alpha 2A)
- HLA-B (major histocompatibility complex, class I, B)
- KIT (KIT proto-oncogene, receptor tyrosine kinase)
- FDPS (farnesyl diphosphate synthase)
- MCFD2 (multiple coagulation factor deficiency 2, ER cargo receptor complex subunit)
- INS (insulin)
- TRO (trophinin)
- MELK (maternal embryonic leucine zipper kinase)
- MAL (mal, T cell differentiation protein (MAL blood group))
- MALL (mal, T cell differentiation protein like)
- C4B (complement C4B (Chido/Rodgers blood group))
- CCS (copper chaperone for superoxide dismutase)
- C3 (complement C3)
- SERPINE1 (serpin family E member 1)
- ADAMTS13 (ADAM metallopeptidase with thrombospondin type 1 motif 13)
- CFD (complement factor D)
- COIL (coilin)
- F9 (coagulation factor IX)
- CA10 (carbonic anhydrase 10 (inactive))
- CAPS (calcyphosine)
- HFE (homeostatic iron regulator)
- PLG (plasminogen)
- POLI (DNA polymerase iota)
- CD34 (CD34 molecule)
- AGL (amylo-alpha-1,6-glucosidase and 4-alpha-glucanotransferase)
- CD4 (CD4 molecule)
- ABR (ABR activator of RhoGEF and GTPase)
- AGK (acylglycerol kinase)
- HBD (hemoglobin subunit delta)
- MTTP (microsomal triglyceride transfer protein)
- TYR (tyrosinase)
- MARS1 (methionyl-tRNA synthetase 1)
- BAD (BCL2 associated agonist of cell death)
- SERPINA5 (serpin family A member 5)
- HLA-A (major histocompatibility complex, class I, A)
- CPD (carboxypeptidase D)
- TG (thyroglobulin)
- APOB (apolipoprotein B)
- F7 (coagulation factor VII)
- APOBEC1 (apolipoprotein B mRNA editing enzyme catalytic subunit 1)
- INSC (INSC spindle orientation adaptor protein)
- MMP12 (matrix metallopeptidase 12)
- MARCO (macrophage receptor with collagenous structure)
- MAG (myelin associated glycoprotein)
- TAT (tyrosine aminotransferase)
- APC (APC regulator of Wnt signaling pathway)
- PLAUR (plasminogen activator, urokinase receptor)
- CR1 (complement C3b/C4b receptor 1 (Knops blood group))
- CYP3A5 (cytochrome P450 family 3 subfamily A member 5)
- NLRP3 (NLR family pyrin domain containing 3)
- EVC (EvC ciliary complex subunit 1)
- GCA (grancalcin)
- MIP (major intrinsic protein of lens fiber)
- THBD (thrombomodulin)
- LMAN1 (lectin, mannose binding 1)
- CD63 (CD63 molecule)
- FGA (fibrinogen alpha chain)
- CD55 (CD55 molecule (Cromer blood group))
- SRC (SRC proto-oncogene, non-receptor tyrosine kinase)
- MTHFR (methylenetetrahydrofolate reductase)
- CYP3A4 (cytochrome P450 family 3 subfamily A member 4)
- BCR (BCR activator of RhoGEF and GTPase)
- CRP (C-reactive protein)
- F8 (coagulation factor VIII)
- PIP (prolactin induced protein)
- POMC (proopiomelanocortin)
- TFPI (tissue factor pathway inhibitor)
- TTPA (alpha tocopherol transfer protein)
- LDLR (low density lipoprotein receptor)
- ABO (ABO, alpha 1-3-N-acetylgalactosaminyltransferase and alpha 1-3-galactosyltransferase)
- C4A (complement C4A (Chido/Rodgers blood group))
- BOLL (boule RNA binding protein)
- AGA (aspartylglucosaminidase)
- CGA (glycoprotein hormones, alpha polypeptide)
- C2 (complement C2)
- CAPS2 (calcyphosine 2)
- NAGA (alpha-N-acetylgalactosaminidase)
- FGG (fibrinogen gamma chain)
- FH (fumarate hydratase)

Gene set: Afibrinogenemia
